Set: muscle thin filament assembly
Species: Danio rerio
Database: FishEnrichr library Phenotype GeneRIF Predicted zscore
Set type: genes predicted for the term from their co-expression with genes already linked to it

Genes (86):
- ptch2 (patched 2)
- dmd (dystrophin)
- col4a6 (collagen, type IV, alpha 6)
- rock2a (rho-associated, coiled-coil containing protein kinase 2a)
- itgb1a (integrin subunit beta 1a)
- flncb (filamin C, gamma b (actin binding protein 280))
- smyd1a (SET and MYND domain containing 1a)
- hsp90aa1.1 (heat shock protein 90 alpha family class A member 1, tandem duplicate 1)
- meis3 (myeloid ecotropic viral integration site 3)
- mef2ca (myocyte enhancer factor 2ca)
- tnnt3a (troponin T type 3a (skeletal, fast))
- styxl2 (serine/threonine/tyrosine interacting like 2)
- frem3 (Fras1 related extracellular matrix 3)
- lrrc39 (leucine rich repeat containing 39)
- rpl5a (ribosomal protein L5a)
- notch3 (notch receptor 3)
- gamt (guanidinoacetate N-methyltransferase)
- mybpc2b (myosin binding protein Cb)
- gatm (glycine amidinotransferase (L-arginine:glycine amidinotransferase))
- efemp2a (EGF-like fibulin extracellular matrix protein 2a)
- nr2f1a (nuclear receptor subfamily 2, group F, member 1a)
- cxcl12b (C-X-C motif chemokine ligand 12b)
- pdlim7 (PDZ and LIM domain 7)
- fras1 (Fraser extracellular matrix complex subunit 1)
- col11a2 (collagen, type XI, alpha 2)
- plod1a (procollagen-lysine, 2-oxoglutarate 5-dioxygenase 1a)
- unc45b (unc-45 myosin chaperone B)
- nppa (natriuretic peptide A)
- myo1cb (myosin Ic, paralog b)
- jam3b (junctional adhesion molecule 3b)
- actn3a (actinin alpha 3a)
- cdon (cell adhesion associated, oncogene regulated)
- fgfr2 (fibroblast growth factor receptor 2)
- hoxb8a (homeobox B8a)
- actc2 (actin, alpha, cardiac muscle 2)
- alcama (activated leukocyte cell adhesion molecule a)
- hoxc9a (homeobox C9a)
- trim63a (tripartite motif containing 63a)
- rapsn (receptor-associated protein of the synapse, 43kD)
- cav3 (caveolin 3)
- meis1b (Meis homeobox 1 b)
- egfl6 (EGF like domain multiple 6)
- cdh2 (cadherin 2, type 1, N-cadherin (neuronal))
- hoxd4a (homeobox D4a)
- zeb1b (zinc finger E-box binding homeobox 1b)
- rnf207b (ring finger protein 207b)
- sgca (sarcoglycan, alpha)
- ascl1b (achaete-scute family bHLH transcription factor 1b)
- ppp2r3a (protein phosphatase 2, regulatory subunit B'', alpha)
- stac3 (SH3 and cysteine rich domain 3)
- neurog1 (neurogenin 1)
- ngs (notochord granular surface)
- smyd1b (SET and MYND domain containing 1b)
- tnni2a.4 (troponin I type 2a (skeletal, fast), tandem duplicate 4)
- msrb3 (methionine sulfoxide reductase B3)
- macf1a (microtubule actin crosslinking factor 1a)
- gpib (glucose-6-phosphate isomerase b)
- arxa (aristaless related homeobox a)
- dtnba (dystrobrevin, beta a)
- mdka (midkine a)
- cav1 (caveolin 1)
- dla (deltaA)
- myo18aa (myosin XVIIIAa)
- chrnd (cholinergic receptor nicotinic delta subunit)
- isl2a (ISL LIM homeobox 2a)
- col18a1a (collagen type XVIII alpha 1 chain a)
- mylpfa (myosin light chain, phosphorylatable, fast skeletal muscle a)
- smad1 (SMAD family member 1)
- tmod4 (tropomodulin 4 (muscle))
- pou3f2b (POU class 3 homeobox 2b)
- smyhc1 (slow myosin heavy chain 1)
- znf503 (zinc finger protein 503)
- slit3 (slit homolog 3 (Drosophila))
- rpl22 (ribosomal protein L22)
- mustn1b (musculoskeletal, embryonic nuclear protein 1b)
- myhz2 (myosin, heavy polypeptide 2, fast muscle specific)
- hspb7 (heat shock protein family B (small) member 7)
- vdac2 (voltage-dependent anion channel 2)
- col4a5 (collagen type IV alpha 5 chain)
- myo18ab (myosin XVIIIA b)
- atp1a2a (ATPase Na+/K+ transporting subunit alpha 2a)
- tnnt2c (troponin T2c, cardiac)
- lama5 (laminin subunit alpha 5)
- myh10 (myosin, heavy chain 10, non-muscle)
- col1a1b (collagen, type I, alpha 1b)
- gja2 (gap junction protein, alpha 2)
